Gene list: Signaling By MET R-HSA-6806834
Species: Homo sapiens
Database: Enrichr library Reactome 2022
Set type: genes taking part in a curated pathway
Resource: https://reactome.org/download-data

Genes (63):
LAMA1, RANBP10, ITGA3, SH3GL3, STAM, HPN, LAMC2, RAP1A, TNS3, SOS1, DOCK7, LAMA4, SPINT1, STAT3, UBA52, PIK3R1, PIK3CA, SH3KBP1, GRB2, PTPN1, UBC, ITGB1, CRKL, RANBP9, SH3GL2,
LRIG1, PTPRJ, ITGA2, HGFAC, PTPN2, LAMA2, GGA3, NRAS, USP8, STAM2, CBL, ARF6, RNASE1, LAMC1, SPINT2, RNMT, PTK2, PIGU, LAMC3, TNS4, LMNB2, PTPN11, CRK, HGS, SH3GL1,
LAMB1, SRC, LAMB3, RAPGEF1, HRAS, UBB, LAMA5, SHC1, RPS27A, RAB4A, EPS15, MUC20, RAP1B
